Pathway: Oxytocin receptor mediated signaling pathway
Species: Homo sapiens
Database: PANTHER Pathway, Enrichment Map gene sets
Identifier: P04391

Genes (38):
PLCZ1, PLCG1, PRKCE, GNG12, GNG5, GNG10, GNAQ, PRKCA, OXTR, GNG8, PLCE1, PLCG2, PRKCZ, PLCB4, GNB2, GNA11, GNA14, PRKCG, PRKCQ, PRKCH, PRKCD, PRKCI, GNG4, GNG3, GNB1,
GNB5, PRKCB, PLCB2, PLCB1, GNGT2, PLCD1, PLCD4, GNB3, GNG2, PLCB3, GNB4, GNG7, PLCL1
